# normal polyphosphate biosynthesis during cellular response to replete phosphate

Organism: Schizosaccharomyces pombe
Source: PomBase single-locus phenotype annotations

A cellular process phenotype observed in the vegetative growth phase of the life cycle in which the biosynthesis of polyphosphate is normal (i.e. indistinguishable from wild type) during a cellular response to replete phosphate.

Genes whose perturbation gives this phenotype (2):
- pho2 (4-phosphoerythronate phosphatase/2-phosphoglycolate phophatase): pho2-1 (unknown, Not assayed or wild type, Substance quantification) PMID:1318242
- pho1 (extracellular acid phosphatase Pho1): pho1-132 (unknown, Not assayed or wild type, Substance quantification) PMID:1318242

Identifier: FYPO:0007154
Synonyms: normal polyphosphate biosynthesis during cellular response to replete phosphate during vegetative growth; normal polyphosphate biosynthetic process during cellular response to phosphate starvation; normal polyphosphate formation during cellular response to replete phosphate
Parent terms: is a normal metabolic process during vegetative growth
